Organism: Homo sapiens
Source: miEAA, miRTarBase mature

microRNAs (17):
- hsa-miR-1303
- hsa-miR-141-5p
- hsa-miR-338-3p
- hsa-miR-4310
- hsa-miR-4509
- hsa-miR-4744
- hsa-miR-4768-5p
- hsa-miR-520f-5p
- hsa-miR-6817-3p
- hsa-miR-6833-3p
- hsa-miR-6866-5p
- hsa-miR-6873-3p
- hsa-miR-7110-3p
- hsa-miR-7157-5p
- hsa-miR-7977
- hsa-miR-877-5p
- hsa-miR-942-5p

microRNA set: RNF8
